snRNA import into nucleus (GO:0061015)
Mus musculus, miEAA, GO Annotations indirect mature

microRNAs (2):
mmu-miR-335-5p, mmu-miR-3471
